PMC3567827 F1
Homo sapiens, Enrichr library PFOCR Pathways 2023

Study: PMC3567827
Set type: genes read from a pathway figure of a published paper
Resource: https://pfocr.wikipathways.org/

Genes (10):
GPC4 SPOP KIF7 GPC3 SMO BOC SUFU GAS1 GPC6 GRK2
